histone acetyltransferase complex
Sus scrofa, Gene Ontology annotations

A protein complex that possesses histone acetyltransferase activity.

Identifier: GO:0000123
Synonyms: histone acetylase complex
Parent terms: is a protein acetyltransferase complex; part of chromatin
Child terms with annotated genes: SAGA-type complex (34); H3 histone acetyltransferase complex (7); H4 histone acetyltransferase complex (33)
Aspect: cellular component
Evidence codes: IBA biological aspect of ancestor; IEA electronic annotation; ISS sequence or structural similarity

Genes annotated directly (7):
- ACRBP (acrosin binding protein): part of, IBA; IEA
- CREBBP (CREB binding protein): part of, IEA; IBA
- EP300 (E1A binding protein p300): part of, IEA; IBA
- JADE1 (jade family PHD finger 1): part of, IBA; IEA
- JADE2 (jade family PHD finger 2): part of, IBA
- JADE3 (jade family PHD finger 3): part of, IBA; IEA
- OGT (O-linked N-acetylglucosamine (GlcNAc) transferase): part of, IEA; ISS

Genes annotated directly: part of, IEA (11):
- BRPF3 (bromodomain and PHD finger containing 3)
- HCFC1 (host cell factor C1)
- ING5 (inhibitor of growth family member 5)
- KANSL1 (KAT8 regulatory NSL complex subunit 1)
- KANSL1L (KAT8 regulatory NSL complex subunit 1 like)
- KANSL2 (KAT8 regulatory NSL complex subunit 2)
- KANSL3 (KAT8 regulatory NSL complex subunit 3)
- KAT2A (lysine acetyltransferase 2A)
- KAT2B (lysine acetyltransferase 2B)
- MEAF6 (MYST/Esa1 associated factor 6)
- PHF20 (PHD finger protein 20)

Further genes annotated to more specific terms (60):
- A0A287A7M6
- A0A8W4FJ90
- ACTB (actin beta)
- ACTBL2 (actin beta like 2)
- ACTE1 (actin epsilon 1)
- ACTL6A (actin like 6A)
- ACTL8 (actin like 8)
- ATF2 (activating transcription factor 2)
- ATXN7L3 (ataxin 7 like 3)
- BRD1 (bromodomain containing 1)
- BRD8 (bromodomain containing 8)
- BRPF1 (bromodomain and PHD finger containing 1)
- DMAP1 (DNA methyltransferase 1 associated protein 1)
- DR1 (down-regulator of transcription 1)
- ENY2 (ENY2 transcription and export complex 2 subunit)
- EP400 (E1A binding protein p400)
- EPC1 (enhancer of polycomb homolog 1)
- EPC2 (enhancer of polycomb homolog 2)
- ING3 (inhibitor of growth family member 3)
- K7GKB8
- KAT14 (lysine acetyltransferase 14)
- KAT5 (lysine acetyltransferase 5)
- KAT6A (lysine acetyltransferase 6A)
- KAT7 (lysine acetyltransferase 7)
- KAT8 (lysine acetyltransferase 8)
- MBIP (MAP3K12 binding inhibitory protein 1)
- MBTD1 (mbt domain containing 1)
- MCRS1 (microspherule protein 1)
- MORF4L2 (mortality factor 4 like 2)
- MRGBP (MRG domain binding protein)
- MSL1 (MSL complex subunit 1)
- MSL2 (MSL complex subunit 2)
- MSL3 (MSL complex subunit 3)
- PHF20L1 (PHD finger protein 20 like 1)
- POLE3 (DNA polymerase epsilon 3, accessory subunit)
- POLE4 (DNA polymerase epsilon 4, accessory subunit)
- SGF29 (SAGA complex associated factor 29)
- SUPT20H (SPT20 homolog, SAGA complex component)
- SUPT3H (SPT3 homolog, SAGA and STAGA complex component)
- SUPT7L (SPT7 like, STAGA complex subunit gamma)
- TADA1 (transcriptional adaptor 1)
- TADA2A (transcriptional adaptor 2A)
- TADA2B (transcriptional adaptor 2B)
- TADA3 (transcriptional adaptor 3)
- TAF10 (TATA-box binding protein associated factor 10)
- TAF12 (TATA-box binding protein associated factor 12)
- TAF2 (TATA-box binding protein associated factor 2)
- TAF4 (TATA-box binding protein associated factor 4)
- TAF5 (TATA-box binding protein associated factor 5)
- TAF5L (TATA-box binding protein associated factor 5 like)
- TAF6 (TATA-box binding protein associated factor 6)
- TAF6L (TATA-box binding protein associated factor 6 like)
- TAF7 (TATA-box binding protein associated factor 7)
- TAF9 (TATA-box binding protein associated factor 9)
- TAF9B (TATA-box binding protein associated factor 9b)
- USP22 (ubiquitin specific peptidase 22)
- VPS72 (vacuolar protein sorting 72 homolog)
- YEATS2 (YEATS domain containing 2)
- YEATS4 (YEATS domain containing 4)
- ZZZ3 (zinc finger ZZ-type containing 3)
